tRNA decay
Canis lupus familiaris, Gene Ontology annotations

The chemical reactions and pathways resulting in the breakdown of tRNA, transfer RNA, a class of relatively small RNA molecules responsible for mediating the insertion of amino acids into the sequence of nascent polypeptide chains during protein synthesis.

Identifier: GO:0016078
Synonyms: tRNA breakdown; tRNA catabolic process; tRNA catabolism; tRNA degradation
Parent terms: is a tRNA metabolic process; is a RNA catabolic process
Child terms with annotated genes: tRNA surveillance (8)
Aspect: biological process
Evidence codes: IEA electronic annotation

Genes annotated directly (1):
- POP1 (POP1 homolog, ribonuclease P/MRP subunit): involved in, IEA

Further genes annotated to more specific terms (8):
EXOSC10 EXOSC2 EXOSC3 EXOSC7 EXOSC8 EXOSC9 TRNT1 ZCCHC7
